Disease: Fanconi-like syndrome
Species: Rattus norvegicus
Database: Rat Genome Database disease ontology annotations
Description: A syndrome characterized by pancytopenia, immune deficiency and cutaneous malignancies.
Identifier: DOID:0090066
Parent terms: is a pancytopenia; is a primary immunodeficiency disease; is a Delayed Hypersensitivity; is a Skin Neoplasms
Evidence codes: ISS sequence or structural similarity

Genes annotated directly (2):
- Slx1b (SLX1 homolog B, structure-specific endonuclease subunit): ISS from MouseDO
- Slx4 (SLX4 structure-specific endonuclease subunit): ISS from MouseDO
